WAY-636153
Homo sapiens, Probes & Drugs

Targets (9):
- ALDH1A1 (aldehyde dehydrogenase 1 family member A1): biochemical pActivity 4.6
- AMPC: biochemical pActivity 6.25
- KMT2A (lysine methyltransferase 2A): biochemical pActivity 4.5
- L3MBTL1 (L3MBTL histone methyl-lysine binding protein 1): biochemical pActivity 4.4
- LMNA (lamin A/C): biochemical pActivity 4.7
- MAPK1 (mitogen-activated protein kinase 1): biochemical pActivity 4.85
- MAPT (microtubule associated protein tau): biochemical pActivity 4.57
- MEN1 (menin 1): biochemical pActivity 4.5
- RORC (RAR related orphan receptor C): biochemical pActivity 4.95
